# normal growth on sodium butyrate

Organism: Schizosaccharomyces pombe
Source: PomBase single-locus phenotype annotations

A phenotype in which vegetative cell population growth is normal (i.e. indistinguishable from wild type) in a medium containing sodium butyrate.

Genes whose perturbation gives this phenotype (56):
- dep1 (Rpd3L histone deacetylase complex subunit, Sds3-like family protein Dep1): dep1delta (deletion, cell growth assay) PMID:23861937
- iec1 (Ino80 complex subunit Iec1): iec1delta (deletion, cell growth assay) PMID:23861937
- wwm3 (protein wwm3): wwm3delta (deletion, cell growth assay) PMID:23861937
- SPOM_SPCC794.03 (thiamine transporter): SPCC794.03delta (deletion, cell growth assay) PMID:23861937
- dis32 (3'-5'-exoribonuclease Dis32): dis32delta (deletion, cell growth assay) PMID:23861937
- mug14 (adducin, involved in actin cytoskeleton organization): mug14delta (deletion, cell growth assay) PMID:34086083
- rhn1 (RNA polymerase II transcription termination factor): rhn1delta (deletion, cell growth assay) PMID:23861937
- bdc1 (bromodomain-containing protein 1): bdc1delta (deletion, cell growth assay) PMID:23861937
- SPOM_SPAC29B12.11C (WW domain-binding protein): SPAC29B12.11cdelta (deletion, cell growth assay) PMID:23861937
- vps26 (retromer complex arrestin related endocytic adaptor ubunit Vps26): vps26delta (deletion, cell growth assay) PMID:23861937
- mhf1 (protein mhf1): mhf1delta (deletion, cell growth assay) PMID:23861937
- ips1 (GIDA family tRNA uridine 5-carboxymethylaminomethyl modification enzyme): ips1delta (deletion, cell growth assay) PMID:23861937
- spf1 (Set1C PHD finger subunit Spf1): spf1delta (deletion, cell growth assay) PMID:23861937
- SPOM_SPCC126.08C (lectin family glycoprotein receptor): SPCC126.08cdelta (deletion, cell growth assay) PMID:23861937
- SPOM_SPAC1805.16C (purine nucleoside phosphorylase): SPAC1805.16cdelta (deletion, cell growth assay) PMID:23861937
- SPOM_SPCC1739.01 (zf-CCCH type zinc finger protein): SPCC1739.01delta (deletion, cell growth assay) PMID:23861937
- rgp1 (protein sat1): rgp1delta (deletion, cell growth assay) PMID:23861937
- pap1 (DNA-binding transcription factor, oxidative stress-responsive Pap1/Caf3): pap1delta (deletion, cell growth assay) PMID:23861937
- rdi1 (Rho GDP dissociation inhibitor Rdi1): rdi1delta (deletion, cell growth assay) PMID:23861937
- rbk1 (ribokinase): rbk1delta (deletion, cell growth assay) PMID:23861937
- pab2 (poly(A)-binding protein Pab2): pab2delta (deletion, cell growth assay) PMID:23861937
- srb10 (mediator complex cyclin-dependent protein kinase subunit Srb10): srb10delta (deletion, cell growth assay) PMID:23861937
- sap18 (SAP128 family histone deacetylase complex subunit): sap18delta (deletion, cell growth assay) PMID:23861937
- otg2 (alpha-1,3-galactosyltransferase Otg2): otg2delta (deletion, cell growth assay) PMID:23861937
- SPOM_SPBC30D10.14 (dienelactone hydrolase family protein): SPBC30D10.14delta (deletion, cell growth assay) PMID:23861937
- vps29 (retromer complex subunit Vps29): vps29delta (deletion, cell growth assay) PMID:23861937
- SPOM_SPCC297.05 (diacylglycerol-binding protein): SPCC297.05delta (deletion, cell growth assay) PMID:23861937
- mmd1 (deoxyhypusine hydroxylase): mmd1delta (deletion, cell growth assay) PMID:23861937
- ivn1 (aminophospholipid translocase regulatory protein Ivn1): ivn1delta (deletion, cell growth assay) PMID:23861937
- tma23 (ribosome biogenesis protein): tma23delta (deletion, cell growth assay) PMID:23861937
- SPOM_SPAC4G8.08 (mitochondrial iron ion transporter): mrs4delta (deletion, cell growth assay) PMID:23861937
- sol1 (SWI/SNF complex subunit Sol1): sol1delta (deletion, cell growth assay) PMID:23861937
- mso1 (exocytic docking protein Mso1): mso1delta (deletion, cell growth assay) PMID:23861937
- zhf1 (ER zinc importer, CDF family, Zhf1): zhf1delta (deletion, cell growth assay) PMID:23861937
- def1 (RNAPII degradation factor Def1): def1delta (deletion, cell growth assay) PMID:23861937
- mug68 (protein mug68): mug68delta (deletion, cell growth assay) PMID:23861937
- puf4 (RNA-binding protein): puf4delta (deletion, cell growth assay) PMID:23861937
- tup11 (transcriptional corepressor Tup11): tup11delta (deletion, cell growth assay) PMID:23861937
- csn1 (COP9/signalosome complex subunit Csn1): csn1delta (deletion, cell growth assay) PMID:23861937
- vps901 (guanine nucleotide exchange factor Vps901): vps901delta (deletion, cell growth assay) PMID:23861937
- cys2 (homoserine O-acetyltransferase): cys2delta (deletion, cell growth assay) PMID:23861937
- apl4 (AP-1 complex subunit gamma): apl4delta (deletion, cell growth assay) PMID:23861937
- ubr11 (ubiquitin-protein ligase E3 Ubr11): ubr11delta (deletion, cell growth assay) PMID:23861937
- mms19 (TFIIH regulator Mms19): mms19delta (deletion, cell growth assay) PMID:23861937
- puf1 (RNA-binding protein): puf1delta (deletion, cell growth assay) PMID:23861937
- csn2 (COP9/signalosome complex subunit Csn2): csn2delta (deletion, cell growth assay) PMID:23861937
- rpb9 (DNA-directed RNA polymerase II core subunit Rpb9): rpb9delta (deletion, cell growth assay) PMID:23861937
- gar2 (nucleolin): gar2delta (deletion, cell growth assay) PMID:23861937
- SPOM_SPAC8E11.05C (uncharacterized protein): laa2delta (deletion, cell growth assay) PMID:23861937
- pxl1 (paxillin-like protein Pxl1): pxl1delta (deletion, cell growth assay) PMID:23861937
- rps2801 (40S ribosomal protein eS28): rps2801delta (deletion, cell growth assay) PMID:23861937
- rud3 (golgin protein Rud3): rud3delta (deletion, cell growth assay) PMID:23861937
- hus5 (small ubiquitin-like modifier-conjugating enzyme Hus5): hus5delta (deletion, cell growth assay) PMID:23861937
- hsp104 (heat shock protein Hsp104): hsp104delta (deletion, cell growth assay) PMID:23861937
- for3 (formin For3): for3delta (deletion, cell growth assay) PMID:23861937
- SPOM_SPAC56F8.12 (uncharacterized protein): SPAC56F8.12delta (deletion, cell growth assay) PMID:23861937

Identifier: FYPO:0002619
Synonyms: normal cell population growth in presence of sodium butyrate; normal cell population growth on sodium butyrate; normal vegetative cell population growth on sodium butyrate
Parent terms: is a normal vegetative cell population growth
